# commissural neuron differentiation in spinal cord

Organism: Homo sapiens
Source: Gene Ontology annotations
Aspect: biological process
Evidence codes: IBA biological aspect of ancestor; IEA electronic annotation; ISS sequence or structural similarity

The process in which neuroepithelial cells in the ventral neural tube acquire specialized structural and/or functional features of commissural neurons. Commissural neurons in both vertebrates and invertebrates transfer information from one side of their bodies to the other through the midline. Differentiation includes the processes involved in commitment of a cell to a specific fate.

Genes annotated directly (1):
- DRAXIN (dorsal inhibitory axon guidance protein): involved in, ISS; IBA; IEA

Identifier: GO:0021528
Parent terms: is a cell differentiation in spinal cord; is a central nervous system neuron differentiation
